Organism: Homo sapiens
Source: ChEA3 tissue library, heart
Content: genes co-expressed with the factor in samples of this tissue

Co-expressed genes (300):
KRABD5, ZNF595, ZNF551, ZNF141, ZNF708, ZNF268, ZNF776, ZNF107, TMEM33, ZNF254, THUMPD1, MIER3, MRPL42, ICE2, MORC3, GPATCH2L, SRFBP1, ZNF138, DENND11, ZNF429, EDRF1, ZNF791, ZNF426, ARFGEF1, ZNF44,
CCNT2, ESCO1, USP8, BTBD7, ASXL2, ZNF43, FAM135A, GPATCH2, PUS7L, ZNF480, ZNF543, ZNF519, MTPAP, ZNF431, LMBR1, ZBTB1, ZBTB8B, MTMR12, ZNF37BP, ZNF549, INO80D, ANGEL2, ATAD2B, SMAD2, ZNF333,
FAM227A, ZNF790, MSL2, MAPK8, GSTCD, RNF168, TBC1D32, ZNF28, PDS5B, ERCC6L2, ZNF714, ZNF451, ZNF615, ZBTB8A, JMJD1C, ZNF445, ANAPC1, GPALPP1, LIN54, ZNF678, EPC1, NRIP1, WDFY2, PIK3C3, RBM26,
ZNF788P, MCM9, ZNF737, KRIT1, MKLN1, LATS1, ZNF623, HELB, GIGYF2, BDP1, ZNF614, AGO3, CEP43, ZFP14, CDKL5, UBXN7, ZNF430, CENPC, SENP5, ZNF33A, U2SURP, NCBP3, ZNF26, BCLAF1, ZNF552,
MPHOSPH9, ATF2, KAT6B, ZNF586, SHISA9, USP6NL, ZNF587, SMAD5, ZNF483, SLC60A2, ZBTB35, ZNF644, SON, MDM4, ZNF548, ELF2, GPBP1, FLVCR1, ZNF81, LRP6, ZNF14, RANBP2, HYCC2, ZNF570, ZNF250,
ZNF207, PAPOLG, AHCTF1, ARID2, ZSCAN12, MTO1, PWWP2A, TRNT1, PPP4R3A, ABRAXAS1, ZNF606, SPATA6, INTS2, FAM13A, TUT4, ZNF273, STK3, ZNF197, PHLPP2, ARID4B, ZNF17, USP45, MED17, CCDC171, TTC21B,
ITCH, ZSCAN29, DDX6, AEBP2, TBC1D5, SLC35A3, MCPH1, DENND4C, FANCC, PAN3, BMPR1A, SACM1L, GABPB1, BIRC6, DDHD1, ZNF507, SMC5, CRNKL1, GXYLT1, TNRC6A, AASDH, NSD3, EFCAB6, UBN2, RAPGEF6,
ZNF793, ZFP82, MAP3K2, XIAP, ZNF836, ZFYVE16, ZNF12, GDAP2, ZNF562, ATL2, ZNF850, MTRFR, UVSSA, ZNF326, TRAF6, CCDC88A, ICE1, MYO9A, XRCC2, CDKAL1, CHD6, GSTO2, TCEANC2, ZNF37A, CNOT4,
RBAK, MLH3, ANKRD26, OTULIN, SUZ12, LTN1, CEP350, MITD1, SCAF8, ZBTB25, RP11-437B10.1, ZBTB10, PIBF1, ZMYM4, PTPRG, KIAA1143, ZNF780B, NUFIP2, RUFY3, ZBTB44, TLK2, CUL5, NIPBL, WAPL, OTUD3,
SUV39H2, ACVR2A, WRN, REV3L, NUP153, SECISBP2, CEP85L, RLF, THAP9, TMED8, TOPORS, EFHC1, HAUS6, ZNF546, VPS54, UBR5, KMT5B, ZNF681, MIA2, EXOSC2, ZNF780A, CD2AP, ZNF701, ZNF329, ERI2,
SETD2, TAF2, NR2C2, SLC38A9, ZDHHC17, RAD50, MIA3, KDM5A, ZNF85, RELCH, DDX52, ZNF226, PRR3, YOD1, CCT6A3P, GK5, SCAF11, GEN1, ZNF527, EMSY, ZNF841, NKTR, ZNF462, DMTF1, ZNF625,
METTL6, GON4L, MAP3K4, NSUN3, TTC17, ASB3, RUFY2, CEP152, YIPF6, NCAPD3, LINC02210, CHD2, WDFY3, POFUT3, TNRC6B, KLF8, ZDHHC15, CREB1, ZNF91, NSUN4, KANSL1, ATF7IP, IREB2, CNKSR3, ZSCAN30

Transcription factor: ZNF721 (zinc finger protein 721)
